GO term: endoderm development
Species: Gallus gallus
Database: Gene Ontology annotations
Description: The process whose specific outcome is the progression of the endoderm over time, from its formation to the mature structure. The endoderm is the innermost germ layer that develops into the gastrointestinal tract, the lungs and associated tissues.
Identifier: GO:0007492
Parent terms: is a tissue development; is a animal gross anatomical part developmental process
Child terms with annotated genes: endoderm formation (30); mesendoderm development (1)
Aspect: biological process
Evidence codes: IEA electronic annotation

Genes annotated directly (1):
- MIXL1 (Mix paired-like homeobox): involved in, IEA

Further genes annotated to more specific terms (30):
A0A8V0ZI40 BRD3 CDC73 CER1 COL12A1 COL6A1 COL8A1 CTR9 DUSP1 DUSP4 DUSP5 EOMES FN1 INHBA ITGA4 ITGA7 ITGAV ITGB2 ITGB5 LAMA3 LAMB1 LHX1 MMP15 MMP2 MMP9
PAF1 RTF1 SETD2 SOX17 SOX7
